Organism: Homo sapiens
Source: Harmonizome dataset GeneRIF Biological Term Annotations
Set type: biological term
Association: gene-biological term associations from literature-supported statements describing functions of genes
Measurement: association by literature curation

Genes (110):
ABCA12, AICDA, ANG, ANOS1, AR, ATRX, AUTS2, CABLES1, CASK, CCS, CDC73, CDH1, CDKN1C, CDKN2A, CHD7, CREBBP, CSTB, CTCF, CTSC, DCX, DES, DLX5, DMBT1, DMD, DPYD,
DSG4, EGFR, EHMT1, EP300, F8, F9, FCGR3A, FGFR1, FLCN, FOXL2, FRMD7, G6PD, GAA, GLI3, GNAS, GNRH1, GNRHR, GNS, HBB, HYCC1, IGF1R, IKZF1, IL1RAPL1, JUN, KCNQ2,
KDM1B, KISS1R, KMT2D, L2HGDH, LARGE1, LPIN1, MBD5, MECP2, MEN1, MFN2, MIR483, MYC, NAGLU, NAIP, NDRG1, NF1, NF2, NFIA, NR0B1, NSD1, NSMF, PAFAH1B1, PIP, PLA2G6, PLAUR,
PLP1, POLG, POMGNT1, POMT2, PRSS1, PTEN, PTPRS, RAD21, RB1, RGSL1, RNASE4, ROR2, SCN5A, SEL1L, SEPTIN9, SERPINA7, SFTPB, SGCE, SHANK3, SHOX, SLC26A3, SLC6A8, SMN1, SPAST, SPG7,
STK39, TBX5, TNFRSF11A, TOR1A, TPO, TRIM32, TRPS1, TUSC1, VPS13B, ZNF268

Gene set: intragenic
